Organism: Homo sapiens
Source: Rat Genome Database disease ontology annotations
Evidence codes: IAGP association of genotype and phenotype; ISS sequence or structural similarity

Genes annotated directly (13):
- ACTA1 (actin alpha 1, skeletal muscle): IAGP from ClinVar PMID:25741868
- ASCC1 (activating signal cointegrator 1 complex subunit 1): IAGP from ClinVar PMID:25741868
- CCDC78 (coiled-coil domain containing 78): IAGP from ClinVar PMID:25741868
- CHRND (cholinergic receptor nicotinic delta subunit): IAGP from ClinVar PMID:25741868
- DNM2 (dynamin 2): IAGP from ClinVar PMID:16227997; IAGP from ClinVar PMID:18414213; IAGP from ClinVar PMID:19122038; 2 more
- FHL1 (four and a half LIM domains 1): IAGP from ClinVar PMID:25741868
- KLHL31 (kelch like family member 31): ISS from MouseDO
- MTM1 (myotubularin 1): IAGP from ClinVar; IAGP from ClinVar PMID:10063835; IAGP from ClinVar PMID:10502779; 7 more
- PLN (phospholamban): ISS from MouseDO
- RYR1 (ryanodine receptor 1): IAGP from ClinVar PMID:16199547; IAGP from ClinVar PMID:17576681; IAGP from ClinVar PMID:18253926; 6 more
- TOR1AIP1 (torsin 1A interacting protein 1): IAGP from ClinVar PMID:25741868
- TRIP4 (thyroid hormone receptor interactor 4): IAGP from ClinVar PMID:25741868
- TTN (titin): IAGP from ClinVar PMID:17576681; IAGP from ClinVar PMID:23975875; IAGP from ClinVar PMID:25741868

Further genes annotated to more specific terms (8):
- CAPN3 (calpain 3)
- CYP1B1 (cytochrome P450 family 1 subfamily B member 1)
- MTMR14 (myotubularin related protein 14)
- MYF6 (myogenic factor 6)
- MAP3K20 (mitogen-activated protein kinase kinase kinase 20)
- FLNA (filamin A)
- BIN1 (bridging integrator 1)
- SPEG (striated muscle enriched protein kinase)

Disease: centronuclear myopathy
A congenital structural myopathy characterized by abnormally located nuclei in skeletal muscle cells. The nuclei are located in the center of the cell, instead of their normal location at the periphery.
Identifier: DOID:14717
Synonyms: centronuclear myopathies; MTM1; myotubular myopathies; myotubular myopathy; myotubular myopathy 1
Parent terms: is a congenital structural myopathy
Child terms with annotated genes: autosomal recessive centronuclear myopathy (6); autosomal dominant centronuclear myopathy (7); centronuclear myopathy X-linked (1)
